Organism: Rattus norvegicus
Source: Rat Genome Database disease ontology annotations
Evidence codes: ISO sequence orthology; ISS sequence or structural similarity

Genes annotated directly (1):
- Dbt (dihydrolipoamide branched chain transacylase E2): ISO from OMIM; ISO from ClinVar PMID:14517957; ISS from MouseDO

Disease: maple syrup urine disease type II
A maple syrup urine disease that has material basis in homozygous or compound heterozygous mutation in the DBT gene, which encodes a subunit of the branched-chain alpha-keto acid dehydrogenase complex (BCKDC), on chromosome 1p21.
Identifier: DOID:0061207
Synonyms: DBT-RELATED DISORDER; Intermediate Maple Syrup Urine Disease Type 2; Maple Syrup Urine Disease, Type 2; MSUD2
Parent terms: is a autosomal recessive disease; is a maple syrup urine disease
